# regulation of endoplasmic reticulum stress-induced intrinsic apoptotic signaling pathway

Organism: Homo sapiens
Source: Gene Ontology annotations
Aspect: biological process
Evidence codes: IBA biological aspect of ancestor; IEA electronic annotation; IMP mutant phenotype

Any process that modulates the frequency, rate or extent of an endoplasmic reticulum stress-induced intrinsic apoptotic signaling pathway.

Genes annotated directly (3):
- EIF2AK3 (eukaryotic translation initiation factor 2 alpha kinase 3): involved in, IMP PMID:23000344
- ERP29 (endoplasmic reticulum protein 29): involved in, IBA; IEA
- HERPUD1 (homocysteine inducible ER protein with ubiquitin like domain 1): involved in, IEA

Further genes annotated to more specific terms (29):
PARK7 PRKN IKBKG HYOU1 WFS1 DDIT3 NCK2 MAGEA3 SIRT1 TXNDC12 CREB3L1 SYVN1 TMBIM6 PTPN1 BCL2L11 BOK LRRK2 FCGR2B BBC3 SELENOS NCK1 BCL2L1 PMAIP1 OPA1 XBP1
RNF183 CREB3 HSPA1A APP

Identifier: GO:1902235
Synonyms: regulation of apoptosis in response to ER stress; regulation of apoptosis triggered by ER stress; regulation of endoplasmic reticulum stress-induced apoptosis; regulation of ER stress-induced apoptosis; regulation of intrinsic apoptotic signaling pathway in response to endoplasmic reticulum stress; regulation of intrinsic apoptotic signaling pathway induced by endoplasmic reticulum stress
Parent terms: is a regulation of response to endoplasmic reticulum stress; is a regulation of intrinsic apoptotic signaling pathway
Regulates: regulates intrinsic apoptotic signaling pathway in response to endoplasmic reticulum stress
Child terms with annotated genes: negative regulation of endoplasmic reticulum stress-induced intrinsic apoptotic signaling pathway (19); positive regulation of endoplasmic reticulum stress-induced intrinsic apoptotic signaling pathway (9); regulation of endoplasmic reticulum stress-induced neuron intrinsic apoptotic signaling pathway (4)
